Gene set: viral entry into host cell
Species: Homo sapiens
Database: Harmonizome dataset GO Biological Process Annotations 2015
Description: The process that occurs after viral attachment by which a virus, or viral nucleic acid, breaches the plasma membrane or cell envelope and enters the host cell. The process ends when the viral nucleic acid is released into the host cell cytoplasm. (Gene Ontology, GO_0046718)
Link: http://amigo.geneontology.org/amigo/term/GO:0046718
Set type: biological process

Genes (46):
NUP153, HAVCR1, NPC1, GRK2, HYAL2, CD55, GAS6, SLC1A5, ITGB7, SIVA1, KPNA3, VPS16, UVRAG, DPP4, CD81, XPR1, ITGAV, ITGB3, ITGB6, ZNF639, ANPEP, ITGB1, SLC52A1, GYPA, EPS15,
CXADR, PVR, DAG1, NECTIN1, CXCR4, ICAM1, ACE2, VPS18, TNFRSF14, CLEC4M, WWP2, CLEC5A, SLC52A2, VAMP8, ITGA2, DYNLT1, ITCH, WWP1, SLC20A2, SERPINB3, AXL
